Compounds and their targets, Probes & Drugs
Organism: Homo sapiens
Each line gives the genes, then the name.

RORC (biochemical pActivity 4.6) -> PD227603
RORC (biochemical pActivity 4.6) -> PD228697
RORC (biochemical pActivity 4.6) -> PD232510
RORC (biochemical pActivity 4.6) -> PD233530
RORC (biochemical pActivity 4.6); FTL (biochemical pActivity 4.5) -> WAY-381745
RORC (biochemical pActivity 4.6); LMNA (biochemical pActivity 4.5); AMPC (biochemical pActivity 4.4) -> PD229502
RORC (biochemical pActivity 4.6); LMNA (biochemical pActivity 7.45) -> Depofemin
RORC (biochemical pActivity 4.6); LMNA (biochemical pActivity 7.7); GPR65 (cellular pActivity 6.3) -> MLS001006105
RORC (biochemical pActivity 4.6); MAPT (biochemical pActivity 4.6); HTT (biochemical pActivity 4.75) -> PD228065
RORC (biochemical pActivity 4.6); RXFP1 (biochemical pActivity 4.5) -> PD226568
RORC (biochemical pActivity 4.6); SKN-1 (biochemical pActivity 4.49); TDP1 (biochemical pActivity 4.5) -> WAY-313012
RORC (biochemical pActivity 4.62); MAPK1 (biochemical pActivity 4.9); ALDH1A1 (biochemical pActivity 4.65) -> WAY-626446
RORC (biochemical pActivity 4.62); RAB9A (biochemical pActivity 5.45) -> PD233290
RORC (biochemical pActivity 4.62); SMN1 (biochemical pActivity 4.85); FTL (biochemical pActivity 4.4) -> WAY-389063
RORC (biochemical pActivity 4.65) -> ML087 Analog
RORC (biochemical pActivity 4.65) -> DICTAMNINE
RORC (biochemical pActivity 4.65) -> WAY-615704
RORC (biochemical pActivity 4.65) -> WAY-271373
RORC (biochemical pActivity 4.65) -> WAY-300504
RORC (biochemical pActivity 4.65) -> WAY-298838
RORC (biochemical pActivity 4.65) -> WAY-297196
RORC (biochemical pActivity 4.65) -> WAY-296476
RORC (biochemical pActivity 4.65) -> WAY-312286
RORC (biochemical pActivity 4.65) -> [BMIM]Cl
RORC (biochemical pActivity 4.65) -> PD226582
RORC (biochemical pActivity 4.65) -> PD231386
RORC (biochemical pActivity 4.65) -> PD231628
RORC (biochemical pActivity 4.65); ALDH1A1 (biochemical pActivity 4.4) -> WAY-303052
RORC (biochemical pActivity 4.65); AMPC (biochemical pActivity 5.45) -> WAY-312355
RORC (biochemical pActivity 4.65); AMPC (biochemical pActivity 6.2); IMPA1 (biochemical pActivity 5.3) -> WAY-298630
RORC (biochemical pActivity 4.65); FFP (biochemical pActivity 4.3) -> CLOFENOXYDE
RORC (biochemical pActivity 4.65); FTL (biochemical pActivity 4.5); NPC1 (biochemical pActivity 5.5) -> SU5214
RORC (biochemical pActivity 4.65); HTT (biochemical pActivity 4.9) -> LEVOSIMENDAN
RORC (biochemical pActivity 4.65); LIPE (biochemical pActivity 6.37) -> BIFENOX
RORC (biochemical pActivity 4.65); PPARA (antagonist; biochemical pActivity 6.6); FTL (biochemical pActivity 5.45) -> GW6471
RORC (biochemical pActivity 4.65); PPO2 (biochemical pActivity 6.22); CYP1A2 (biochemical pActivity 4.65) -> PD218581
RORC (biochemical pActivity 4.65); TSHR (biochemical pActivity 6.0) -> ACTEIN
RORC (biochemical pActivity 4.68) -> PD021361
RORC (biochemical pActivity 4.68) -> PD061292
RORC (biochemical pActivity 4.68) -> PD231233
